abnormality of the musculature of the pelvis
Homo sapiens, Harmonizome dataset HPO Gene-Disease Associations

Link: http://compbio.charite.de/hpoweb/showterm?id=HP:0001469
Set type: phenotype
Association: gene-phenotype associations by mapping disease genes to disease phenotypes
Measurement: association by data aggregation

Genes (11):
ANO5 DNAJB6 FKRP HNRNPDL LMNA MYOT SGCB SMCHD1 TNPO3 TRIM32 VCP
